# gap junction channel activity involved in bundle of His cell-Purkinje myocyte electrical coupling

Organism: Rattus norvegicus
Source: Gene Ontology annotations
Aspect: molecular function
Evidence codes: IEA electronic annotation; ISO sequence orthology

A wide pore channel activity that enables a direct cytoplasmic connection from a bundle of His cell to a Purkinje myocyte. The gap junction passes electrical signals between the cells contributing to cardiac conduction.

Genes annotated directly (1):
- Gja5 (gap junction protein, alpha 5): enables, IEA; ISO

Identifier: GO:0086078
Parent terms: is a gap junction channel activity involved in cardiac conduction electrical coupling
